# negative chemotaxis

Organism: Homo sapiens
Source: Harmonizome dataset GO Biological Process Annotations 2015
Set type: biological process

The directed movement of a motile cell or organism towards a lower concentration of a chemical. (Gene Ontology, GO_0050919)

Genes (18):
- APOA1 (apolipoprotein A1)
- EFNA5 (ephrin A5)
- EPHA7 (EPH receptor A7)
- FLRT2 (fibronectin leucine rich transmembrane protein 2)
- FLRT3 (fibronectin leucine rich transmembrane protein 3)
- ITGAV (integrin subunit alpha V)
- ITGB3 (integrin subunit beta 3)
- PDGFA (platelet derived growth factor subunit A)
- PLXNA3 (plexin A3)
- PLXNA4 (plexin A4)
- RHOA (ras homolog family member A)
- ROBO1 (roundabout guidance receptor 1)
- SEMA3A (semaphorin 3A)
- SEMA3F (semaphorin 3F)
- SLIT1 (slit guidance ligand 1)
- SLIT2 (slit guidance ligand 2)
- SLIT3 (slit guidance ligand 3)
- WNT5A (Wnt family member 5A)

Link: http://amigo.geneontology.org/amigo/term/GO:0050919
